positive regulation of progesterone biosynthetic process
Rattus norvegicus, Gene Ontology annotations

Any process that activates or increases the frequency, rate or extent of progesterone biosynthetic process.

Identifier: GO:2000184
Synonyms: positive regulation of progesterone anabolism; positive regulation of progesterone biosynthesis; positive regulation of progesterone formation; positive regulation of progesterone synthesis
Parent terms: is a positive regulation of steroid biosynthetic process; is a positive regulation of hormone biosynthetic process; is a positive regulation of small molecule metabolic process; is a regulation of progesterone biosynthetic process
Regulates: positively regulates progesterone biosynthetic process
Aspect: biological process
Evidence codes: IMP mutant phenotype

Genes annotated directly (1):
- Ppargc1a (PPARG coactivator 1 alpha): involved in, IMP PMID:20133449
